Organism: Danio rerio
Source: Alliance of Genome Resources disease annotations
Evidence codes: IEA electronic annotation

Associated genes (31):
- adgrb1b (adhesion G protein-coupled receptor B1b): marker via orthology, IEA based on ADGRB1 (Hsa)
- raf1a (Raf-1 proto-oncogene, serine/threonine kinase a): implicated via orthology, IEA based on RAF1 (Hsa)
- smad7 (SMAD family member 7): implicated via orthology, IEA based on SMAD7 (Hsa)
- ralbp1 (ralA binding protein 1): implicated via orthology, IEA based on RALBP1 (Hsa)
- vegfc (vascular endothelial growth factor c): marker via orthology, IEA based on VEGFC (Hsa)
- e2f1 (E2F transcription factor 1): implicated via orthology, IEA based on E2F1 (Hsa)
- cdkn2 (cyclin dependent kinase inhibitor 2): implicated via orthology, IEA based on CDKN2A (Hsa)
- map2k1 (mitogen-activated protein kinase kinase 1): implicated via orthology, IEA based on MAP2K1 (Hsa) | marker via orthology, IEA based on MAP2K1 (Hsa)
- raf1b (Raf-1 proto-oncogene, serine/threonine kinase b): implicated via orthology, IEA based on RAF1 (Hsa)
- ralba (RAS like proto-oncogene Ba): implicated via orthology, IEA based on RALB (Hsa)
- mapk10 (mitogen-activated protein kinase 10): implicated via orthology, IEA based on MAPK10 (Hsa)
- mapk1 (mitogen-activated protein kinase 1): marker via orthology, IEA based on MAPK1 (Hsa)
- nfkb1 (nuclear factor of kappa light polypeptide gene enhancer in B-cells 1): marker via orthology, IEA based on NFKB1 (Hsa)
- akt3b (AKT serine/threonine kinase 3b): marker via orthology, IEA based on AKT3 (Hsa)
- ccnd1 (cyclin D1): marker via orthology, IEA based on CCND1 (Hsa)
- rac1a (Rac family small GTPase 1a): implicated via orthology, IEA based on RAC1 (Hsa)
- ralbb (RAS like proto-oncogene Bb): implicated via orthology, IEA based on RALB (Hsa)
- mapk8a (mitogen-activated protein kinase 8a): marker via orthology, IEA based on MAPK8 (Hsa)
- rac1b (Rac family small GTPase 1b): implicated via orthology, IEA based on RAC1 (Hsa)
- akt3a (AKT serine/threonine kinase 3a): marker via orthology, IEA based on AKT3 (Hsa)
- mapk9 (mitogen-activated protein kinase 9): implicated via orthology, IEA based on MAPK9 (Hsa)
- cxcr4a (C-X-C motif chemokine receptor 4a): implicated via orthology, IEA based on CXCR4 (Hsa)
- mapk8b (mitogen-activated protein kinase 8b): marker via orthology, IEA based on MAPK8 (Hsa)
- gstt1b (glutathione S-transferase theta 1b): implicated via orthology, IEA based on GSTT1 (Hsa)
- cdk4 (cyclin dependent kinase 4): implicated via orthology, IEA based on CDK4 (Hsa)
- adgrb1a (adhesion G protein-coupled receptor B1a): marker via orthology, IEA based on ADGRB1 (Hsa)
- cdk6 (cyclin dependent kinase 6): implicated via orthology, IEA based on CDK6 (Hsa)
- jak1 (Janus kinase 1): implicated via orthology, IEA based on JAK1 (Hsa)
- plat (plasminogen activator, tissue): marker via orthology, IEA based on PLAT (Hsa)
- gstt1a (glutathione S-transferase theta 1a): implicated via orthology, IEA based on GSTT1 (Hsa)
- cxcr4b (C-X-C motif chemokine receptor 4b): implicated via orthology, IEA based on CXCR4 (Hsa)

Further genes annotated to more specific terms (49):
- agr2 (anterior gradient 2)
- akr7a3 (aldo-keto reductase family 7, member A3 (aflatoxin aldehyde reductase))
- braf (B-Raf proto-oncogene, serine/threonine kinase)
- calr (calreticulin)
- calr3a (calreticulin 3a)
- ccne1 (cyclin E1)
- ccne2 (cyclin E2)
- cd59a (CD59 molecule (CD59 blood group) a)
- cd59b (CD59 molecule (CD59 blood group) b)
- cfhl5 (complement factor H like 5)
- eif5a (eukaryotic translation initiation factor 5A)
- eif5a2 (eukaryotic translation initiation factor 5A2)
- foxm1 (forkhead box M1)
- fubp1 (far upstream element binding protein 1)
- glipr2 (GLI pathogenesis related 2)
- glipr2l (GLI pathogenesis-related 2, like)
- got1 (glutamic-oxaloacetic transaminase 1, soluble)
- hrasa (HRas proto-oncogene, GTPase a)
- hrasb (HRas proto-oncogene, GTPase b)
- hspa8 (heat shock protein 8)
- ly97.2 (lymphocyte antigen 97, tandem duplicate 2)
- nras (NRAS proto-oncogene, GTPase)
- pik3cg (phosphatidylinositol-4,5-bisphosphate 3-kinase, catalytic subunit gamma)
- pik3r2 (phosphoinositide-3-kinase, regulatory subunit 2 (beta))
- pld1a (phospholipase D1a)
- pld1b (phospholipase D1b)
- ptprb (protein tyrosine phosphatase receptor type b)
- ptprbl (protein tyrosine phosphatase receptor type B, like)
- ptprma (protein tyrosine phosphatase receptor type Ma)
- ptprmb (protein tyrosine phosphatase receptor type Mb)
- ralaa (RAS like proto-oncogene Aa)
- ralab (RAS like proto-oncogene Ab)
- smad10a (SMAD family member 10a)
- smad10b (SMAD family member 10b)
- smad2 (SMAD family member 2)
- smad4a (SMAD family member 4a)
- smad4b (SMAD family member 4b)
- src (SRC proto-oncogene, non-receptor tyrosine kinase)
- tgfb1a (transforming growth factor, beta 1a)
- tgfb1b (transforming growth factor, beta 1b)
- tgfb2 (transforming growth factor, beta 2)
- tgfb3 (transforming growth factor, beta 3)
- tgfbr1a (transforming growth factor, beta receptor 1 a)
- tgfbr1b (transforming growth factor, beta receptor 1 b)
- tp53 (tumor protein p53)
- tp63 (tumor protein p63)
- tp73 (tumor protein p73)
- vegfd (vascular endothelial growth factor D)
- zgc:55558 (zgc:55558)

Disease: pancreatic adenocarcinoma
A pancreatic carcinoma that derives from epithelial cells of glandular origin.
Identifier: DOID:4074
Synonyms: adenocarcinoma of the pancreas; pancreas adenocarcinoma
Parent terms: is a adenocarcinoma; is a pancreatic carcinoma
Child terms with annotated genes: pancreatic ductal adenocarcinoma (52); pancreatic acinar cell adenocarcinoma (2)
